Organism: Drosophila melanogaster
Source: Alliance of Genome Resources curated wild-type expression

Genes expressed here (1):
- Trhn (Tryptophan hydroxylase neuronal): (adult stage, in situ reporter) PMID:27618265

Further genes annotated to more specific terms (1):
fru

Structure: adult AOTUv4 lineage neuron
Any neuron (FBbt:00005106) that is part of some adult (FBbt:00003004) and develops from some neuroblast DALcl2 (FBbt:00100546).
Identifier: FBbt:00050064
Synonyms: adult AOTUv4 lineage neuron; adult DALcl2 lineage neuron
Parent terms: is a adult CNS neuron; is a DALcl2 lineage neuron; part of adult AOTUv4 lineage clone
Child terms with annotated genes: adult fruitless aSP-j neuron (1)
